familial erythrocytosis 2
Rattus norvegicus, Alliance of Genome Resources disease annotations

A primary polycythemia that has material basis in homozygous or compound heterozygous mutation in the VHL gene (608537) on chromosome 3p25.

Identifier: DOID:0060474
Synonyms: autosomal recessive benign erythrocytosis; Chuvash erythromatosis; Chuvash polycythemia; Chuvash type polycythemia; ECYT2; familial erythrocytosis 2, autosomal recessive
Parent terms: is a autosomal recessive disease; is a primary polycythemia
Evidence codes: IEA electronic annotation

Associated genes (1):
- Vhl (von Hippel-Lindau tumor suppressor): implicated via orthology, IEA based on VHL (Hsa), Vhl (Mmu), vhl (Dre)
